regulation of cell differentiation
Homo sapiens, Harmonizome dataset GO Biological Process Annotations 2015

Any process that modulates the frequency, rate or extent of cell differentiation, the process in which relatively unspecialized cells acquire specialized structural and functional features. (Gene Ontology, GO_0045595)

Link: http://amigo.geneontology.org/amigo/term/GO:0045595
Set type: biological process

Genes (1346):
AAMDC, ABCA1, ABCA5, ABCG1, ABL1, ABL2, ACIN1, ACSL6, ACTR3, ACVR1, ACVR1B, ACVR2A, ACVR2B, ACVRL1, ADA, ADAM8, ADAMTS12, ADAMTS20, ADAMTS7, ADAMTS9, ADCY6, ADCYAP1, ADGRA2, ADGRG1, ADGRV1,
ADIG, ADIPOQ, ADIRF, ADM, ADRA2B, ADRA2C, ADRB1, AGT, AGTR1, AHI1, AKAP6, AKT1, ALOX12, ALOX15B, AMIGO1, ANAPC2, ANKAR, ANKRD1, ANKRD17, ANKRD2, ANKRD26, ANKRD54, ANP32B, AP1AR, AP3B1,
AP3D1, APBB1, APC, APCS, APOA1, APOB, APOE, APOLD1, APP, AQP3, AREG, ARF6, ARHGAP35, ARHGAP4, ARHGDIA, ARHGEF1, ARHGEF2, ARHGEF7, ARNT, ARPC2, ARSB, ASB4, ASCL1, ASCL2, ASPA,
ASPM, ASXL1, ASXL2, ATAT1, ATF1, ATF5, ATOH1, ATP11C, ATP6AP1, ATP8A2, ATRAID, AURKA, AVIL, AXIN1, AXIN2, AXL, B4GALT1, BAD, BAMBI, BARHL2, BAX, BBS12, BCL11B, BCL2, BCL6,
BCL9, BCL9L, BDNF, BEND6, BGLAP, BHLHA15, BHLHE41, BIN1, BIRC2, BLOC1S5, BLOC1S6, BLTP1, BMAL1, BMERB1, BMP10, BMP2, BMP4, BMP5, BMP6, BMP7, BMPR1A, BMPR1B, BMPR2, BNIP2, BOC,
BRAF, BRINP1, BRINP2, BRINP3, BTC, BTG1, BTK, C1QBP, C1QC, C1QL4, CA2, CACNA1A, CALR, CAMK1, CAMK1D, CAMK2B, CAMK4, CAPN3, CAPRIN1, CAPRIN2, CARD11, CARM1, CARMIL1, CARMIL2, CARTPT,
CASP8, CAV1, CAV3, CBFA2T2, CCDC85B, CCDC88A, CCL17, CCL19, CCL3, CCN1, CCN2, CCND1, CCR1, CD101, CD109, CD2, CD24, CD27, CD276, CD34, CD36, CD46, CD53, CD74, CD80,
CD83, CD86, CDC20, CDC42, CDC50A, CDC73, CDH1, CDH15, CDH2, CDH4, CDK1, CDK5, CDK5R1, CDK5RAP1, CDK5RAP2, CDK5RAP3, CDK6, CDKL3, CDKL5, CDKN2B, CDON, CDX2, CEACAM5, CEBPA, CEBPB,
CELA1, CETP, CFL1, CFL2, CFLAR, CHD7, CHN1, CHRD, CHRNA3, CHRNB2, CIB1, CIT, CITED1, CLCF1, CLIC1, CLOCK, CLPTM1, CMKLR1, CMTM5, CNOT1, CNOT2, CNOT3, CNR1, CNTF, CNTN1,
CNTN2, CNTN4, COBL, COL14A1, COL1A1, COL3A1, COL5A1, COL5A2, CPEB3, CRB2, CREB1, CREBBP, CREBL2, CRIPTO, CRP, CRX, CSF1, CSF2, CSF3, CTDSP1, CTHRC1, CTLA4, CTNNA1, CTNNA2, CTNNB1,
CTNNBIP1, CTR9, CTTN, CUL4A, CUL7, CUX1, CUX2, CXCL10, CXCL12, CXCL14, CXCL9, CXCR4, CYB5D2, CYLD, CYP26B1, CYP27B1, DAB1, DAB2, DAB2IP, DACT1, DACT3, DBN1, DCC, DCSTAMP, DCT,
DDIT3, DDR2, DDX17, DDX5, DGUOK, DICER1, DIS3L2, DISC1, DIXDC1, DKK1, DKKL1, DLK2, DLL1, DLL3, DLL4, DLX1, DLX2, DLX5, DMBT1, DMPK, DMRTA2, DMTN, DNM2, DNMT3B, DOCK7,
DPPA2, DPYSL2, DPYSL3, DRAXIN, DRD2, DRD3, DSCAM, DTX1, DUOXA1, DUSP10, DUSP6, DVL1, DYNLT1, E2F1, ECT2, EDN1, EDNRB, EFEMP1, EFNA1, EFNB2, EGR3, EHD1, EHD2, EIF2AK2, ELAVL1,
ELL3, EMP2, ENC1, ENPP1, EOMES, EPAS1, EPB41L5, EPHA1, EPHA3, EPHA4, EPHB2, EPHB3, EPO, ERBB2, EREG, ERRFI1, ESRRA, ESRRB, ETS1, ETV2, ETV5, EYA1, EZH2, F2, FADD,
FADS1, FAM20C, FAS, FAT4, FBN2, FBXO22, FBXO7, FBXW8, FERD3L, FES, FEZ1, FEZF1, FEZF2, FGA, FGB, FGF10, FGF13, FGF18, FGF2, FGF23, FGF4, FGF9, FGFR1, FGFR2, FGFR3,
FGG, FIG4, FKBP1B, FKBP4, FLCN, FLNA, FLRT2, FLT3, FLT3LG, FN1, FNDC5, FNIP1, FOS, FOXA1, FOXA2, FOXC1, FOXC2, FOXD3, FOXF1, FOXJ1, FOXN1, FOXO1, FOXO3, FOXO4, FOXP1,
FOXP3, FOXP4, FRMD7, FRZB, FSHB, FSHR, FST, FSTL3, FUOM, FUZ, FYN, FZD3, FZD7, GABPA, GAL, GAS6, GATA1, GATA2, GATA3, GATA4, GATA6, GCNT2, GDF11, GDF15, GDF2,
GDF3, GDF5, GDF6, GDF7, GDI1, GDNF, GDPD5, GFAP, GFI1, GJA1, GLG1, GLI2, GLI3, GLIPR2, GNA11, GNAQ, GNAS, GNRH1, GOLGA4, GORASP1, GPC1, GPER1, GPR173, GPR37L1, GPR55,
GPR68, GPRASP3, GPRC5B, GREM1, GRHL2, GRID2, GRIN1, GRM5, GSK3A, GSK3B, GSX2, H1-8, HAND2, HAP1, HAX1, HDAC1, HDAC2, HDAC3, HDAC4, HDAC5, HDAC6, HDAC7, HDAC9, HEMGN, HES1,
HES3, HES5, HEY1, HEY2, HEYL, HGF, HIF1A, HIF1AN, HLA-DOA, HLA-G, HLX, HMG20A, HMG20B, HMGA2, HMGB2, HMGB3, HNF1B, HOOK3, HOPX, HOXA11, HOXA2, HOXA5, HOXA7, HOXA9, HOXB3,
HOXB4, HOXB8, HOXD11, HOXD3, HPN, HRAS, HSF4, HTR2A, HTR2C, IAPP, ID1, ID2, ID3, ID4, IFITM1, IFNA2, IFNB1, IFNG, IFNL1, IFT88, IGF1, IGFBP3, IGFBP5, IGLON5, IGSF5,
IHH, IKZF1, IKZF3, IL12A, IL12B, IL12RB1, IL13, IL15, IL17A, IL18, IL1RAPL1, IL2, IL20, IL21, IL23A, IL23R, IL27, IL2RA, IL3, IL34, IL36B, IL36G, IL36R, IL4, IL4R,
IL5, IL6, IL6R, IL6ST, IL7, IL7R, ILK, INHA, INHBA, INPP4B, INPP5J, INS, INSIG1, INSM1, IQCB1, IRF1, IRF4, IRF7, IRX3, ISG15, ISL1, ISL2, ISLR2, IST1, ITGA3,
ITGAV, ITGB1, ITGB1BP1, ITGB3, ITM2C, ITPKA, ITPKB, JAG1, JAK2, JAK3, JDP2, JUN, JUNB, JUND, JUP, KANK1, KAT6A, KATNA1, KATNB1, KCTD11, KDF1, KDM1A, KDR, KEAP1, KEL,
KIAA0319, KIDINS220, KIF13B, KIF20B, KIT, KITLG, KLF10, KLF13, KLF4, KLF5, KLHL41, KLK6, KLK8, KMT2E, KNDC1, KRAS, KRT36, KRT84, L3MBTL1, LBX1, LCK, LDB1, LDB2, LDLRAD4, LEF1,
LEO1, LEP, LGALS1, LHX1, LIF, LIG4, LILRB1, LILRB4, LIMD1, LIMK1, LIMS1, LIN28A, LINGO1, LMO2, LMO3, LMO4, LMTK1, LMX1A, LNPK, LOC102725035, LOXL2, LPAR1, LPAR3, LPIN1, LPL,
LRP4, LRP5, LRP6, LRP8, LRRC17, LRRC4C, LRRK2, LSAMP, LTA, LTBP3, LTBP4, LTF, LTK, LYN, LZTS1, MACF1, MACROH2A1, MACROH2A2, MAD2L2, MAF, MAFB, MAFF, MAFG, MAG, MAGI2,
MAML1, MAMSTR, MAN2A1, MAP1B, MAP2K1, MAP2K6, MAP3K8, MAPK1, MAPK11, MAPK12, MAPK14, MAPK8IP3, MAPK9, MAPT, MARK2, MBNL3, MBP, MED1, MED10, MED12, MED14, MED15, MED17, MED21, MED24,
MED27, MED28, MED30, MED7, MEDAG, MEF2A, MEF2C, MEGF10, MEGF8, MEIS1, MEIS2, MELTF, MEN1, MESP1, METRN, METRNL, METTL14, METTL3, MEX3C, MGLL, MIB1, MITF, MIXL1, MKX, MMD,
MMD2, MMP11, MMP24, MOB2, MORF4L2, MSR1, MSTN, MSX1, MSX2, MT3, MTF2, MTOR, MYADM, MYB, MYC, MYCN, MYF5, MYF6, MYLK3, MYOC, MYOCD, MYOD1, MYOG, N4BP2L2, NANOG,
NANOS2, NAP1L2, NBR1, NCKAP1L, NCOA1, NCOA3, NCS1, NDEL1, NDFIP1, NDNF, NDRG4, NEDD4, NEFL, NEFM, NEGR1, NEK5, NELL1, NEO1, NET1, NEURL1, NEUROD1, NEUROD2, NEUROD4, NEUROG1, NEUROG2,
NEUROG3, NF1, NF2, NFAM1, NFKB1, NFKBIA, NFKBID, NFYA, NGEF, NGF, NGFR, NIPBL, NKAP, NKX2-1, NKX2-2, NKX2-5, NKX3-2, NKX6-1, NKX6-2, NKX6-3, NLGN1, NLGN3, NMRK2, NOCT, NODAL,
NOG, NOTCH1, NOTCH2, NOTCH3, NOTCH4, NPHP3, NPNT, NPPC, NPR2, NPTN, NR0B1, NR1D1, NR1D2, NR1H2, NR1H3, NR2E1, NR2F1, NRARP, NRAS, NRCAM, NREP, NRG1, NRP1, NSMF, NTF3,
NTF4, NTM, NTN1, NTN3, NTRK1, NTRK2, NTRK3, NUMB, NUMBL, OBSL1, OCSTAMP, OGT, OLFM1, OLFM4, OLIG2, OMG, OPCML, OPRM1, OSR1, OSTN, OTP, OVOL2, P2RY12, PA2G4, PACSIN1,
PADI4, PAF1, PAFAH1B1, PAK3, PALM, PAQR3, PAX2, PAX4, PAX6, PAX7, PAX8, PBLD, PBX1, PCID2, PCM1, PDCD2, PDE3A, PDE5A, PDGFRA, PDLIM5, PDLIM7, PER2, PF4, PGLYRP1, PGLYRP2,
PGLYRP3, PGLYRP4, PHOX2B, PI16, PIAS1, PIAS2, PIK3R1, PIWIL2, PKDCC, PKP2, PLA2G10, PLA2G2A, PLAG1, PLCB1, PLEKHB1, PLK2, PLK5, PLPP7, PLXNA3, PLXNA4, PLXNB1, PLXNB2, PMP22, PNP, POFUT2,
POFUT3, POLR2A, POLR2B, POLR2C, POLR2D, POLR2E, POLR2F, POLR2G, POLR2H, POLR2I, POLR2J, POLR2K, POLR2L, POR, POU3F2, POU4F1, POU4F2, POU5F1, PPARA, PPARD, PPARG, PPARGC1B, PPP2CA, PPP2R1A, PPP2R3C,
PQBP1, PRAME, PRAMEF1, PRAMEF15, PRAMEF16, PRAMEF17, PRAMEF2, PRAMEF22, PRAMEF6, PRDM1, PRDM14, PRDM16, PRDM6, PRELID1, PREX1, PRICKLE1, PRKACA, PRKCA, PRKCH, PRKCI, PRKCZ, PRKD1, PRKX, PRLR, PRMT1,
PROM1, PROX1, PRPF19, PRXL2A, PSEN1, PTBP1, PTBP3, PTCH1, PTEN, PTGS2, PTHLH, PTK2, PTK2B, PTK6, PTK7, PTPN2, PTPN6, PTPRD, PTPRG, PTPRO, PTPRZ1, PURB, RAB11A, RAB17, RAB7B,
RAC1, RAC3, RAF1, RAG1, RAMP2, RAP1A, RAP1GAP2, RAP2A, RAPGEF1, RAPGEF2, RARA, RARB, RARG, RARRES2, RASSF2, RB1, RBFOX2, RBM15, RBM24, RBM38, RBM4, RBPJ, RC3H1, RCC2, RCOR1,
REG3A, REG3G, RELA, RELN, REST, RET, RFX3, RGCC, RGS14, RGS6, RHEB, RHOA, RIF1, RIOX1, RIPK1, RIPK2, RMP64, RND2, RNF10, RNF112, RNF41, RNF6, ROBO1, ROBO2, ROCK1,
ROCK2, RORA, RORC, RPS19, RPS6KA1, RPS6KA3, RREB1, RTF1, RTN4, RTN4R, RUFY3, RUNX1, RUNX2, RUNX3, S100A10, S100B, S1PR2, S1PR3, S1PR5, SALL1, SALL4, SARM1, SART1, SASH3, SAV1,
SCARF1, SCGB3A1, SCIN, SCN1B, SCRT1, SCRT2, SCT, SDC2, SDHAF2, SEMA3A, SEMA3F, SEMA4D, SEMA4F, SEMA5A, SEMA7A, SENP1, SERPINB3, SERPINE2, SERPINF1, SERPINF2, SETD1A, SETD3, SETX, SEZ6, SFN,
SFRP1, SFRP2, SFRP4, SH3PXD2B, SHANK1, SHANK3, SHH, SHOX2, SHTN1, SIGLEC15, SIPA1L1, SIRT1, SIRT2, SIX1, SIX2, SIX3, SIX4, SKI, SKIC8, SKIL, SLC39A12, SLC46A2, SLC6A4, SLIT1, SLIT2,
SMAD1, SMAD2, SMAD3, SMAD4, SMAD5, SMAD7, SMAD9, SMAP1, SMARCA4, SMARCD3, SMC1A, SMC3, SMO, SMOC1, SMYD1, SNAI1, SNAI2, SNAP25, SNAPIN, SNW1, SNX3, SOCS3, SOCS5, SOD1, SOD2,
SORL1, SOSTDC1, SOX10, SOX11, SOX13, SOX14, SOX17, SOX2, SOX3, SOX4, SOX5, SOX6, SOX8, SOX9, SP7, SPAG9, SPART, SPDEF, SPEN, SPHK1, SPI1, SPINK5, SPOCK1, SPOCK2, SPP1,
SRCIN1, SRF, SRGAP2, SRGAP2C, SRRT, SRSF6, SS18, SS18L1, SSH1, SSH2, SSH3, STAG2, STAR, STAT1, STAT3, STAT5A, STAT5B, STK11, STK24, STK25, STMN2, STRAP, SUCO, SUFU, SULT1E1,
SUPT6H, SUZ12, SYK, SYNGAP1, TACSTD2, TAF8, TAL1, TBR1, TBX1, TBX19, TBX3, TBX5, TBX6, TCF12, TCF3, TCF4, TCF7L1, TCF7L2, TCFL5, TCL1A, TEAD3, TENM3, TENM4, TESC, TESPA1,
TET1, TFAP2A, TFAP2B, TFAP2C, TFE3, TGFB1, TGFB1I1, TGFB2, TGFB3, TGFBR1, TGFBR2, TGFBR3, TGIF1, THOC5, THPO, THRA, THY1, TIAM1, TIMP2, TLCD3B, TLE6, TLR2, TLR3, TLR4, TLX2,
TLX3, TMEM100, TMEM176A, TMEM176B, TMEM64, TNF, TNFRSF12A, TNFRSF21, TNFSF11, TNFSF14, TNFSF4, TNFSF9, TNIK, TNR, TOB1, TOB2, TP53, TP63, TP73, TPH1, TRAF6, TRIB2, TRIB3, TRIM11, TRIM16,
TRIM32, TRIM67, TRIOBP, TRPS1, TRPV2, TRPV4, TSHZ3, TSPO, TTC3, TTL, TTPA, TUT4, TWF2, TWIST1, TWIST2, TWSG1, TYROBP, UBE2V2, UCMA, ULK1, ULK2, ULK4, UNC5D, UNCX, UQCC2,
USH2A, UTS2, VANGL2, VASN, VAX1, VDR, VEGFA, VEGFC, VHL, VIM, VLDLR, VNN1, VPS72, VSIR, VWC2, VWC2L, WASHC2C, WDR1, WDR36, WEE2, WIF1, WNT1, WNT10B, WNT3, WNT3A,
WNT4, WNT5A, WNT5B, WNT7A, WNT7B, WNT9A, WNT9B, WWTR1, XBP1, XDH, XK, XRCC2, XRCC4, XRCC5, XRCC6, YAP1, YBX1, YWHAG, YWHAH, ZAP70, ZBTB1, ZBTB16, ZBTB46, ZC3H12A, ZC3H8,
ZEB1, ZEB2, ZFHX3, ZFP36, ZFP36L2, ZFPM1, ZFPM2, ZHX2, ZHX3, ZIC3, ZNF16, ZNF268, ZNF335, ZNF358, ZNF385A, ZNF488, ZNF536, ZNF675, ZNF703, ZSCAN10, ZSWIM6
